# Suf System iModulon

Organism: Escherichia coli K-12 MG1655
Source: iModulonDB, dataset precise815
Method: independent component analysis of an RNA expression compendium
Expression variance explained: 0.31%

Member genes:
- sufE (b1679): sulfur acceptor for SufS cysteine desulfurase [Function unknown]
- sufS (b1680): L-cysteine desulfurase [Coenzyme transport and metabolism]
- sufD (b1681): Fe-S cluster scaffold complex subunit SufD [Post-translational modification, protein turnover,and chaperones]
- sufC (b1682): Fe-S cluster scaffold complex subunit SufC [Inorganic ion transport and metabolism]
- sufB (b1683): Fe-S cluster scaffold complex subunit SufB [Post-translational modification, protein turnover,and chaperones]
- sufA (b1684): iron-sulfur cluster insertion protein SufA [Function unknown]

Regulator: IHF and IscR and OxyR and ppGpp and Fur and NsrR
Category: Fe-S Cluster Assembly
Overlap with the known regulon: precision 100%, recall 100%
